Gene list: HYDRALAZINE
Species: Homo sapiens
Database: Harmonizome dataset DGIdb Drug Targets 2026
Description: The 1-hydrazino derivative of phthalazine; a direct-acting vasodilator that is used as an antihypertensive agent. (Chemical Entities of Biological Interest Ontology, CHEBI_5775)
Link: https://dgidb.org/results?searchType=drug&searchTerms=HYDRALAZINE
Set type: drug
Association: protein-drug associations by data aggregation and curation
Measurement: association by data aggregation

Genes (18):
ADIPOQ AOC3 MMP9 HSPA4 HLA-DRB1 PKM THPO SMN2 SMN1 NPC1 RAB9A CYP2C9 CYP2C19 CYP1A2 ATAD5 CYP2D6 CYP3A4 EHMT2
